arsenic detoxification (mammals)
Homo sapiens, Biocyc, Enrichment Map gene sets

Identifier: PWY-4202

Genes (9):
AQP7, AQP9, HEMK2, PNP, SLC20A1, SLC20A2, SLC2A1, SLC34A2, TRMT112
